Drugs and their targets in the Therapeutic Target Database (DSigDB)
Organism: Homo sapiens

Azithromycinarylalkylhydroxamic Acid: inhibitor of HDAC1
CHEMBL491491: inhibitor of HDAC1; drug s of HDAC1
Mocetinostat: inhibitor of HDAC1; drug s of HDAC1
Azithromycin-N-benzyltriazolyldecahydroxamic Acid: inhibitor of HDAC1
Entinostat: inhibitor of HDAC1; drug s of HDAC1
CHEMBL491316: inhibitor of HDAC1; drug s of HDAC1
CHEMBL191091: inhibitor of HDAC1; drug s of HDAC1
83209-65-8: inhibitor of HDAC1; drug s of HDAC1
Tacedinaline: inhibitor of HDAC2, HDAC1; drug s of HDAC1
cbha: inhibitor of HDAC1; drug s of HDAC1
CHEMBL251406: inhibitor of HDAC2
CHEMBL1095095: inhibitor of HDAC2
CHEMBL251010: inhibitor of HDAC2
CHEMBL114184: inhibitor of HDAC2
CHEMBL251009: inhibitor of HDAC2
N-(2-aminophenyl)-4-methoxybenzamide: inhibitor of HDAC2
CHEMBL556532: inhibitor of HDAC2
CHEMBL538710: inhibitor of HDAC2
CHEMBL402719: inhibitor of HDAC2
CHEMBL1095096: inhibitor of HDAC2
N-(2-aminophenyl)quinoxaline-6-carboxamide: inhibitor of HDAC2
CHEMBL1097747: inhibitor of HDAC2
CHEMBL189912: inhibitor of HDAC2
CHEMBL1099078: inhibitor of HDAC2
CHEMBL123624: inhibitor of HDAC2
CHEMBL541239: inhibitor of HDAC2
CHEMBL271741: inhibitor of HDAC2
CHEMBL117916: inhibitor of HDAC2
CHEMBL402718: inhibitor of HDAC2
CHEMBL1097278: inhibitor of HDAC2
CHEMBL116023: inhibitor of HDAC2
CHEMBL114796: inhibitor of HDAC2
CHEMBL124322: inhibitor of HDAC2
CHEMBL251206: inhibitor of HDAC2
CHEMBL115049: inhibitor of HDAC2
CHEMBL256440: inhibitor of HDAC2
CHEMBL1097651: inhibitor of HDAC2
CHEMBL557066: inhibitor of HDAC2
N-(2-aminophenyl)benzamide: inhibitor of HDAC2
CHEMBL1097063: inhibitor of HDAC2
